# tsu (tsunagi)

Organism: Drosophila melanogaster
Source: TransmiR v3, ChIP-seq

Level 1: binding at a predicted promoter (4):
dme-mir-4962, dme-mir-1001, dme-mir-4949, dme-mir-10404
